Organism: Homo sapiens
Source: Enrichr library PFOCR Pathways 2023
Set type: genes read from a pathway figure of a published paper
Resource: https://pfocr.wikipathways.org/

Genes (9):
BOLL FOS MAP2 MAP2K1 MAPK13 RAF1 RPS6KA1 RPS6KA2 RPS6KA3

Gene set: PMC7191956 F5
Study: PMC7191956
